Organism: Homo sapiens
Source: ChEA3 tissue library, endocrine glands
Content: genes co-expressed with the factor in samples of this tissue

Co-expressed genes (300):
TUBG2, AC005019.2, SYN3, FBXW4P1, ENKUR, SERTAD3, CCL23, UGT3A1, GXYLT1P2, RP11-815J4.5, XTBD1P1, SERPINI2, RP11-23J18.1, RP11-232D9.2, RP4-635E18.9, ENTR1P2, AC073464.4, CLXN, RBP5, HOXB8, ANPEP, NELL1, ORM2, CSNK1A1L, RASSF1,
TLCD4-RWDD3, HIGD1AP1, ZDHHC8BP, EEF1GP8, SLC25A38, EXOC3L2, STX18, RWDD3, CCT6P2, CFL1P2, ZNF710, ARRDC1, PIWIL3, HNRNPA1P17, CNOT7P1, ACTG1P11, ACTG1P2, RP11-705C15.2, USP4, RPL8P2, LDB1, CUL1, MCUB, PCCB, RPL23AP43,
MRPL49, TMEM88, AL356289.1, CAMTA2, CDK2AP2, TMEM185A, CLEC18A, NPHP1, CAPN13, NIPA2, AP002381.2, CTD-2086L14.1, IMP4, ENTR1, ZNF257, KRABD4, ZCCHC17, PRMT2IP, SUCLA2, PLRG1, CYP2B7P, KBTBD3, PDIA5, CDKL3, BRD7P2,
AL353662.1, ERAL1, GRK7, UBE2L6, TCP11L1, VTI1B, TOX3, RP11-314N13.10, ZIK1P1, NOSIP, PPP5C, LIAS, IFT43, ENKD1, FAM180B, GALNT13, XRCC1, CTD-3105H18.18, GSTA3, NUP54, LMX1B, ZNF418, XTBD1, FAM13C, DCAF4L1,
LAX1, CXXC4, TSEN54, PDRG1, ZSCAN10, BCAP29, ETV2, RPIA, POLR3B, SPOP, AHSA1, C4orf33, ITIH1, RP11-453N18.1, DZIP1, VPS4A, CCM2, KLK2, CCS, LDHC, SEC11C, RP5-859M6.1, ANKRD13C, SLC25A5P1, FRG2C,
ODAD1, LRRC37A6P, AC009245.3, CDC42EP1, ACVR2A, LRRC37A16P, PSMD10, MRPL19, TDRD1, CFHR1, RP11-313J2.1, GAPDHP71, KNG1, PNPLA3, STK32C, MAML1, AC019050.1, ESR2, SDHD, HLA-J, GIMAP7, AC013474.4, EVA1A, FGF22, RP11-3K16.1,
ARMCX1, ZNF593, METTL26, TRPV3, KIF3C, GRM7, AGBL2, TMOD2, MTCO3P13, FSD1, C2CD2L, DACT1, CCT5, AC004980.9, C8orf44, BNIP3P37, VENTXP4, RP11-64K7.1, KIFBP, RAB3A, HNRNPA1P6, RPL35P5, KCNK10, BRD7, TSPAN17,
RP11-96L14.7, LYSMD1, RP11-472B18.1, RP11-506B6.7, CH17-60O17.11, IGHVII-44-2D, EEF1A1P4, UBA1, COPS4, INSL6, RARS2, VAMP5, ASPA, RNF223, ZNF563, RP11-343C2.11, SH2D6, DNAJC19, ACVRL1, METTL6, AC010468.1, SLC10A3, CMKLR2, NOL7, RP11-339A7.1,
FAM149B1, ZNF358, RPL12P4, CPSF4, SLC25A3, EPN2, ANKRD45, FAM9B, ADTRP, MAPDA, ZNF681, ODCP, FAM74A4, AGGF1, GSTCD, RECQL4, SKIDA1, GSTA9P, RP11-244E17.1, FBRSL1, XKR5, ISG15, TECPR1, NTN5, PLA2G2C,
MANSC1, SPAST, EML5, SEC31A, LRRC8A, SIGLEC1, NPIPA7, PHC1, TACO1, SNX2, ARL2, RP11-1012A1.4, FBL, SIVA1, SNRPN, SBNO2, ATOX1, NAA25, GPATCH1, MKRN3, NUDT16L1, PLPP7, NCR1, SMIM10L2B, AFG3L2,
CRIPTO3, CASP6, NEIL2, SIAH2, GSS, NT5M, EFCAB5, MYL10, SNW1, MUM1, RP11-215A21.2, RNF181, POLR2I, TMEM223, SUPT5H, PPM1F, PCNX3, ZNF271P, VPS37A, RNF170, DIMT1, OSBPL9, AK7, TARS3, TIAM1,
B9D2, UTP4, HIPK2, ZNF385C, AKR7L, APOBEC3A, EPHA10, XPA, RMND5B, LARP1, SLC12A3, ERGIC2, CTD-2014B16.2, ECHS1, NDUFA12, GTF2E1, COPS8, MTG2, TACR1, UBE2D3, DSG3, FNBP1P1, RP11-307A17.2, NPM1P33, DYNC1LI2

Transcription factor: ZNF391 (zinc finger protein 391)
